# positive regulation of transforming growth factor beta production

Organism: Sus scrofa
Source: Gene Ontology annotations
Aspect: biological process
Evidence codes: IEA electronic annotation

Any process that activates or increases the frequency, rate, or extent of production of transforming growth factor-beta.

Genes annotated directly (1):
- FERMT1 (FERM domain containing kindlin 1): involved in, IEA

Further genes annotated to more specific terms (2):
ATP6AP2, LUM

Identifier: GO:0071636
Synonyms: positive regulation of TGF-B production; positive regulation of TGF-beta production; positive regulation of TGFB production; positive regulation of TGFbeta production; positive regulation of transforming growth factor-beta production
Parent terms: is a positive regulation of cytokine production; is a regulation of transforming growth factor beta production
Regulates: positively regulates transforming growth factor beta production
Child terms with annotated genes: positive regulation of transforming growth factor beta1 production (2)
